Organism: Homo sapiens
Source: Probes & Drugs

Targets (4):
- CAN2: biochemical pActivity 6.39
- CA1 (carbonic anhydrase 1): biochemical pActivity 7.64
- NCE103: biochemical pActivity 6.12
- CA2 (carbonic anhydrase 2): biochemical pActivity 7.66

Compound: N-(4-Bromophenyl)aminosulfonamide
